Organism: Sus scrofa
Source: Gene Ontology annotations
Aspect: biological process
Evidence codes: IEA electronic annotation

Genes annotated directly (1):
- INHBA (inhibin subunit beta A): involved in, IEA

Further genes annotated to more specific terms (3):
ASCL1, CEND1, FAIM2

GO term: GABAergic neuron differentiation
The process in which a neuroblast acquires the specialized structural and functional features of a GABAergic neuron.
Identifier: GO:0097154
Parent terms: is a neuron differentiation
Child terms with annotated genes: cerebellar Purkinje cell differentiation (2); striatal medium spiny neuron differentiation (1); cerebral cortex GABAergic interneuron differentiation (1)
